Organism: Rattus norvegicus
Source: Alliance of Genome Resources disease annotations
Evidence codes: IEA electronic annotation; IEP expression pattern

Associated genes (11):
- Agtr1a (angiotensin II receptor, type 1a): marker, IEP PMID:20621762
- Cyp19a1 (cytochrome P450, family 19, subfamily a, polypeptide 1): marker, IEP PMID:20662593
- Emp2 (epithelial membrane protein 2): implicated via orthology, IEA based on Emp2 (Mmu)
- Epo (erythropoietin): implicated via orthology, IEA based on EPO (Hsa)
- Grin1 (glutamate ionotropic receptor NMDA type subunit 1): marker, IEP PMID:19144756
- Grin2a (glutamate ionotropic receptor NMDA type subunit 2A): marker, IEP PMID:19144756
- Grin2b (glutamate ionotropic receptor NMDA type subunit 2B): marker, IEP PMID:19144756
- Itga2 (integrin subunit alpha 2): marker, IEP PMID:20621762
- Pdx1 (pancreatic and duodenal homeobox 1): marker, IEP PMID:17893880
- Ppargc1a (PPARG coactivator 1 alpha): marker, IEP PMID:18319353
- Serpine1 (serpin family E member 1): marker via orthology, IEA based on SERPINE1 (Hsa)

Disease: placental insufficiency
A placenta disease that is characterized by insufficient blood flow to the placenta during pregnancy.
Identifier: DOID:3891
Synonyms: placental dysfunction; uteroplacental insufficiency; uteroplacental vascular insufficiency
Parent terms: is a placenta disease
